Ceroid lipofuscinosis neuronal 3
Homo sapiens, Enrichr library Rare Diseases GeneRIF ARCHS4 Predictions

Set type: genes associated with a disease
Resource: https://www.ncbi.nlm.nih.gov/gene/about-generif

Genes (200):
ABCD1, ABHD12, ABR, ACP2, ACP5, ADA2, ADAP2, ADGRE2, AMPD3, ANXA11, AP5B1, AP5Z1, APOBR, ARAP1, ARHGAP31, ARHGEF11, ARHGEF2, ARL8A, ASAH1, ATP6AP1, ATP6V1B2, BCL3, C1QA, C1QC, C3AR1,
C5AR1, CAPG, CCR1, CCR5, CCRL2, CD14, CD163, CD4, CD68, CD84, CD86, CEBPB, CH507-9B2.1, CHMP4B, CHST11, CLCN7, CMKLR1, CREG1, CSF1R, CTSA, CTSB, CTSD, CTSH, CTSL, CTSS,
CTSZ, CXCL16, CYBA, CYBB, CYP27A1, CYTH4, DPP7, DRAM1, EFHD2, EHD1, EMILIN2, FAM20C, FCER1G, FCGRT, FLVCR2, FOLR2, FPR3, FTH1, FTL, FUCA1, GAA, GAK, GM2A, GNAI2, GNS,
GPNMB, GPR84, GRINA, GRN, HCK, HEXB, HK3, HMOX1, ICAM1, IER3, IFI30, IFNGR2, IGF2R, IL10RA, IL1RN, IRF5, ITGAM, ITGAX, KCNK13, KCNQ1, KIAA0930, LACC1, LACTB, LAMP1, LAPTM5,
LGALS9, LGMN, LHFPL2, LILRB2, LILRB4, LILRB5, LITAF, MAFB, MAN2B1, MAPKAPK2, METRNL, MGAT1, MMP19, MMP9, MOB3C, MS4A4A, MS4A7, MSC, MYO9B, NCF2, NFKB2, NFKBIE, NINJ1, NPC2, NPL,
NR1H3, NUCB1, OGFR, OSCAR, PFKFB3, PI4K2A, PIK3AP1, PIK3R5, PILRA, PKD2L1, PLA2G7, PLAUR, PLD3, PLEKHM2, PLEKHO2, PRKCD, PSAP, RAB20, RAB5C, RAB7B, RAPGEF1, RASSF4, RELB, RNASE1, RNF19B,
RP11-295K3.1, RPS6KA1, SBNO2, SCPEP1, SEMA6B, SIGLEC1, SIGLEC9, SIRPA, SLAMF8, SLC15A3, SLC26A11, SLC2A6, SLC36A1, SLC37A2, SLC43A2, SLC49A3, SLC8B1, SOD2, SPHK1, SPI1, SQOR, SRC, STAB1, TBC1D2, TBXAS1,
TCIRG1, THEMIS2, TICAM1, TLR2, TLR4, TMBIM1, TMEM127, TMEM51, TNFAIP2, TNFRSF14, TNFRSF1B, TNFSF13, TNIP1, TNS3, TOM1, TPCN1, TPP1, TREM2, TRPM2, TYMP, TYROBP, UNC93B1, VASP, VSIG4, ZC3H12A
